cel-miR-231
Caenorhabditis elegans, TargetScan Worm 6.2

Method: predicted from conserved seed matches in 3' UTRs; 8mer sites are usually the strongest, then 7mer-m8 and 7mer-A1

Predicted targets with a conserved site (93):
eel-1 cah-4 acs-16 mccc-1 ubql-1 mrpl-44 toca-1 ten-1 F49E2.5 nssp-57 glt-1 cal-1 exc-7 F31A3.5 ptrn-1 ZK524.4 spe-44 K05F1.6 aakg-5 col-17 ptc-1 C23H4.8 mig-13 Y43E12A.2 hexokinase
anmt-2 siah-1 unc-9 ceh-32 kola-1 R06A10.4 pup-2 pnk-1 pes-4 ced-5 C17E4.10 glb-1 Y43F8B.3 R10E11.6 ceh-27 rfip-1 rgef-1 txt-13 elt-6 ttyh-1 let-413 irx-1 acr-16 pmp-3 T10B10.4
F36G3.1 sax-7 pdxk-1 npr-28 egl-44 igcm-4 cex-2 F35C11.5 rab-39 F25F8.1 smk-1 snf-3 tbc-20 vab-3 nish-1 slc-17.2 C48B6.9 F42A8.1 ivd-1 cfz-2 W04B5.5 fmo-4 lit-1 glc-4 trak-1
ace-1 gck-2 C15H9.4 tsp-21 cfi-1 C46F11.6 otub-2 snb-1 F54E4.3 noca-2 rab-5 ceh-1 syx-7 unc-44 pitp-1 cap-2 flcn-1 T01B6.1
